abnormal immunoglobulin heavy chain V(D)J recombination
Mus musculus, Mouse Genome Informatics, Mammalian Phenotype annotations of single-gene genotypes

any anomaly in the process by which V, D, and J gene segments of the immunoglobulin heavy chain are recombined

Identifier: MP:0008760
Synonyms: abnormal immunoglobulin heavy chain V(D)J joining; abnormal immunoglobulin heavy chain V(D)J rearrangement; abnormal immunoglobulin heavy chain V-D-J joining; abnormal immunoglobulin heavy chain V-D-J rearrangement; abnormal immunoglobulin heavy chain V-D-J recombination
Parent terms: is a abnormal immunoglobulin V(D)J recombination

Genes whose perturbation gives this phenotype (9):
- Tcf3 (transcription factor 3): Tcf3<tm1Cmu>/Tcf3<tm1Cmu> PMID:8001125; Tcf3<tm6(Esr1*)Zhu>/Tcf3<tm6(Esr1*)Zhu> PMID:19822014
- Poll (polymerase (DNA directed), lambda): Poll<tm1Crey>/Poll<tm1Crey> PMID:16860755
- Pax5 (paired box 5): Pax5<tm1Mbu>/Pax5<tm1Mbu> PMID:18676810
- Igh (immunoglobulin heavy chain complex): Igh<tm1.1Hmj>/Igh<tm1.1Hmj> PMID:17082616; Igh<tm1Cog>/Igh<tm1Cog> PMID:12471120; Igh<tm3Hws>/Igh<tm3Hws> PMID:19050259
- Bcl11a (BCL11 transcription factor A): Bcl11a<tm1Ngc>/Bcl11a<tm1Ngc> PMID:12717432
- Polb (polymerase (DNA directed), beta): Polb<tm1.1Jbsw>/Polb<tm1.1Jbsw> PMID:24388753
- Prkdc (protein kinase, DNA activated, catalytic polypeptide): Prkdc<tm1Gcl>/Prkdc<tm1Gcl> PMID:9990036; Prkdc<tm1Get>/Prkdc<tm1Get> PMID:9768755
- Rag1 (recombination activating 1): Rag1<tm1Jsek>/Rag1<tm1Jsek> PMID:19126872; Rag1<tm1Jsek>/Rag1<+> PMID:19126872
- Dclre1c (DNA cross-link repair 1C): Dclre1c<tm1Jsek>/Dclre1c<tm1Jsek> PMID:19349461
